# abnormal vitamin A level

Organism: Mus musculus
Source: Mouse Genome Informatics, Mammalian Phenotype annotations of single-gene genotypes

any anomaly in the concentration of any of the vitamin A compounds, retinol, retinal (retinaldehyde) and retinoic acid; animals can not synthesize vitamin A de novo, but form it through oxidative cleavage of carotenoids supplied in the diet

Genes whose perturbation gives this phenotype (7):
- Stra6 (stimulated by retinoic acid gene 6): Stra6<tm1.1Jvli>/Stra6<tm1.1Jvli> PMID:24852372
- Dgat1 (diacylglycerol O-acyltransferase 1): Dgat1<tm1Far>/Dgat1<tm1Far> PMID:19028692
- Adh7 (alcohol dehydrogenase 7 (class IV), mu or sigma polypeptide): Adh7<tm1Gdu>/Adh7<tm1Gdu> PMID:10358022
- Rbp7 (retinol binding protein 7, cellular): Rbp7<tm1Vgl>/Rbp7<tm1Vgl> PMID:15870066
- Abca4 (ATP-binding cassette, sub-family A member 4): Abca4<tm1Ght>/Abca4<tm1Ght> PMID:18515570
- Bco1 (beta-carotene oxygenase 1): Bco1<tm1Dnp>/Bco1<tm1Dnp> PMID:17855355
- Lrat (lecithin-retinol acyltransferase (phosphatidylcholine-retinol-O-acyltransferase)): Lrat<tm1Log>/Lrat<tm1Log> PMID:16174770; Lrat<tm1.1Bok>/Lrat<tm1.1Bok> PMID:18055784

Further genes annotated to more specific terms (8):
Dhrs3 Rbp1 Rbp2 Rbp4 Rdh1 Rho Sik3 Ttr

Identifier: MP:0011232
Parent terms: is a abnormal fat-soluble vitamin level
Child terms with annotated genes: abnormal retinol level (10)
